Organism: Homo sapiens
Source: Harmonizome dataset HMDB Metabolites of Enzymes
Set type: metabolite
Association: protein-metabolite associations by manual literature curation
Measurement: association by literature curation

Genes (34):
APOA1, APOA4, APOA5, APOB, APOC3, APOE, CD36, CEL, CES1, CETP, CPT1A, CPT1B, CPT2, DGAT1, DGAT2, LIPA, LIPC, LIPE, LIPF, LIPG, LPL, MGLL, MOGAT1, MOGAT2, MOGAT3,
MTTP, P4HB, PLB1, PNLIP, PNLIPRP1, PNLIPRP2, PNPLA3, PNPLA4, SLC27A1

Set: TG(14:1(9Z)/18:2(9Z,12Z)/18:3(6Z,9Z,12Z))
Link: http://www.hmdb.ca/metabolites/HMDB48078
